Curated gene-disease associations, Comparative Toxicogenomics Database
Organism: Homo sapiens

Focal Facial Dermal Dysplasias: CYP26C1 (OMIM 614974); TWIST2 (OMIM 227260)
Focal Segmental Glomerulosclerosis 2: TRPC6 (OMIM 603965)
Focal Segmental Glomerulosclerosis 5: INF2 (OMIM 613237)
Focal cortical dysplasia of Taylor: MTOR (OMIM 607341); TSC1 (PMID 12112044, 28215400); TSC2 (PMID 28215400)
Folate Malabsorption, Hereditary: SLC46A1 (PMID 21346251)
Folic Acid Deficiency: DHFR (PMID 21310277)
Follicle-stimulating hormone deficiency, isolated: FSHB (OMIM 229070)
Follicular Cyst: NOTCH2 (PMID 37277016); SCARB1 (PMID 20404351)
Food Hypersensitivity: IFNL3 (PMID 22295096); NLRP3 (PMID 19767079); SLC11A1 (PMID 16597321)
Foodborne Diseases: HP (PMID 21075095)
Forney Robinson Pascoe syndrome: MAP3K7 (OMIM 157800)
Foveal Hypoplasia and Anterior Segment Dysgenesis: SLC38A8 (OMIM 609218)
Fractures, Closed: ALOX5 (PMID 19544365); CYSLTR1 (PMID 19544365)
Fragile X Syndrome: AFF2 (OMIM 309548); FMR1 (PMID 15028757, 16043816, 16510718, 17065172, 18835858); APP (PMID 22046307)
Fragile X Tremor Ataxia Syndrome: FMR1 (PMID 27385396)
Fraser Syndrome: FRAS1 (PMID 17163535); FREM2 (PMID 17163535)
Frasier Syndrome: WT1 (OMIM 136680)
Freeman-Sheldon syndrome: MYH3 (OMIM 193700)
Friedreich Ataxia: FXN (PMID 12923074, 16120311, 16239244, 16911956, 17101455)
Friedreich Ataxia 1: FXN (OMIM 229300)
Friedreich Ataxia 2: FXN (OMIM 601992)
Frontometaphyseal dysplasia: FLNA (PMID 12612583, 16596676); MAP3K7 (OMIM 617137)
Frontotemporal Dementia With Motor Neuron Disease: C9ORF72 (PMID 26769963)
Fructose Intolerance: ALDOB (PMID 15733923, 18035330, 3383242)
Fructose-1,6-Diphosphatase Deficiency: FBP1 (PMID 9382095)
Fructosuria: KHK (PMID 18035330, 7833921)
Fucosidosis: FUCA1 (OMIM 230000)
Fuhrmann syndrome: WNT7A (OMIM 228930)
Fumaric aciduria: FH (OMIM 606812)
Fundus Dystrophy, Pseudoinflammatory, Of Sorsby: TIMP3 (OMIM 136900)
Furunculosis: A (PMID 32937126)
GALLBLADDER DISEASE 1: ABCB4 (OMIM 600803)
GAND SYNDROME: GATAD2B (OMIM 615074)
GENERALIZED EPILEPSY WITH FEBRILE SEIZURES PLUS, TYPE 9: STX1B (OMIM 616172)
GLAUCOMA 3, PRIMARY CONGENITAL, E: TEK (OMIM 617272)
GLAUCOMA, NORMAL TENSION, SUSCEPTIBILITY TO: OPA1 (OMIM 606657); OPTN (OMIM 606657)
GLOBAL DEVELOPMENTAL DELAY, ABSENT OR HYPOPLASTIC CORPUS CALLOSUM, AND DYSMORPHIC FACIES: ZNF148 (OMIM 617260)
GLUCOCORTICOID DEFICIENCY 4 WITH OR WITHOUT MINERALOCORTICOID DEFICIENCY: NNT (OMIM 614736)
GLUT1 DEFICIENCY SYNDROME 2: SLC2A1 (OMIM 612126)
GLYCEROL KINASE DEFICIENCY: GK (OMIM 307030)
